Gene set: Zinc/iron permease
Species: Homo sapiens
Database: Harmonizome dataset InterPro Predicted Protein Domain Annotations
Link: https://www.ebi.ac.uk/interpro/entry/IPR003689
Set type: protein domain
Association: protein-protein domain associations by sequence similarity to domain signatures
Measurement: association by computational motif search

Genes (14):
SLC39A14, SLC39A9, SLC39A11, SLC39A3, SLC39A1, SLC39A7, SLC39A5, SLC39A12, SLC39A10, SLC39A8, SLC39A2, SLC39A6, SLC39A13, SLC39A4
